Organism: Homo sapiens
Source: Harmonizome dataset GeneRIF Biological Term Annotations
Set type: biological term
Association: gene-biological term associations from literature-supported statements describing functions of genes
Measurement: association by literature curation

Genes (17):
UBA7 ANK3 LMNA XPA BANF1 SYNE2 RAN RARB TRPV2 PARP1 ACAN TP53 MIR9-1 ZMPSTE24 RFC1 EMD PCGF2

Set: progeria
OMIM mapping confirmed by DO. [SN]. (Human Disease Ontology, DOID_3911)
